autosomal recessive intellectual developmental disorder 47
Drosophila melanogaster, Alliance of Genome Resources disease annotations

An autosomal recessive intellectual developmental disorder that has material basis in homozygous mutation in the FMN2 gene on chromosome 1q43.

Identifier: DOID:0081211
Synonyms: INTELLECTUAL DISABILITY, AUTOSOMAL RECESSIVE 47; Mental Retardation, Autosomal Recessive 47; MRT47
Parent terms: is a autosomal recessive intellectual developmental disorder
Evidence codes: IEA electronic annotation

Associated genes (1):
- capu (cappuccino): implicated via orthology, IEA based on FMN2 (Hsa)
